# meiotic attachment of telomere to nuclear envelope

Organism: Arabidopsis thaliana
Source: Gene Ontology annotations
Aspect: biological process
Evidence codes: IEA electronic annotation; IMP mutant phenotype

The meiotic cell cycle process in which physical connections are formed between telomeric heterochromatin and the nuclear envelope, facilitating bouquet formation.

Genes annotated directly (2):
- SUN1 (SAD1/UNC-84 domain protein 1): involved in, IMP PMID:25412930; IEA
- SUN2 (SAD1/UNC-84 domain protein 2): involved in, IMP PMID:25412930; IEA

Identifier: GO:0070197
Parent terms: is a chromosome attachment to the nuclear envelope; is a meiotic cell cycle process; part of meiotic telomere tethering at nuclear periphery
